isopentenyl diphosphate biosynthetic process
Mus musculus, Gene Ontology annotations

The chemical reactions and pathways resulting in the formation of isopentenyl diphosphate, an isomer of dimethylallyl diphosphate and the key precursor of all isoprenoids.

Identifier: GO:0009240
Synonyms: IPP biosynthesis; IPP biosynthetic process; isopentenyl diphosphate anabolism; isopentenyl diphosphate biosynthesis; isopentenyl diphosphate formation; isopentenyl diphosphate synthesis
Parent terms: is a phospholipid biosynthetic process; is a isopentenyl diphosphate metabolic process; part of isoprenoid biosynthetic process
Child terms with annotated genes: isopentenyl diphosphate biosynthetic process, mevalonate pathway (6)
Aspect: biological process
Evidence codes: IBA biological aspect of ancestor

Genes annotated directly (2):
- Idi1 (isopentenyl-diphosphate delta isomerase): involved in, IBA
- Idi2 (isopentenyl-diphosphate delta isomerase 2): involved in, IBA

Further genes annotated to more specific terms (6):
Hmgcs1, Hmgcr, Mvd, Pmvk, Mvk, Acat2
